Organism: Homo sapiens
Source: Harmonizome dataset Reactome Pathways 2024
Set type: pathway
Association: protein-pathway associations from curated pathways
Measurement: association by literature curation

Genes (10):
CYP11B1, CYP11B2, CYP17A1, CYP21A2, HSD11B1, HSD11B2, HSD3B1, HSD3B2, POMC, SERPINA6

Gene set: Glucocorticoid biosynthesis
Link: https://reactome.org/PathwayBrowser/#/R-HSA-194002
